Hypoplasia of proximal fibula
Homo sapiens, Human Phenotype Ontology gene annotations

Underdevelopment or shortening of the end of the fibula (calf bone) nearest the knee.

Identifier: HP:0006442
Synonyms: Small innermost upper end of calf bone; Underdeveloped innermost upper end of calf bone
Parent terms: is a Fibular hypoplasia

Genes with this phenotype in their diseases (2):
- COG4 (component of oligomeric golgi complex 4): microcephalic osteodysplastic dysplasia, Saul-Wilson type (OMIM:618150, 9/11)
- ATR (ATR checkpoint kinase): Seckel syndrome 1 (OMIM:210600)
